Organism: Homo sapiens
Source: Harmonizome dataset GO Biological Process Annotations
Set type: biological process
Association: gene-biological process associations from curated gene annotations
Measurement: association by literature curation

Genes (13):
- ADA (adenosine deaminase)
- ADORA1 (adenosine A1 receptor)
- CIPC (CLOCK interacting pacemaker)
- CRH (corticotropin releasing hormone)
- CRY1 (cryptochrome circadian regulator 1)
- CRY2 (cryptochrome circadian regulator 2)
- DRD2 (dopamine receptor D2)
- GHRL (ghrelin and obestatin prepropeptide)
- PER2 (period circadian regulator 2)
- SFPQ (splicing factor proline and glutamine rich)
- SIN3A (SIN3 transcription regulator family member A)
- SUV39H1 (SUV39H1 histone lysine methyltransferase)
- SUV39H2 (SUV39H2 histone lysine methyltransferase)

Set: negative regulation of circadian rhythm
Any process that stops, prevents, or reduces the frequency, rate or extent of a circadian rhythm behavior. (Gene Ontology, GO_0042754)
Link: http://amigo.geneontology.org/amigo/term/GO:0042754
